Organism: Homo sapiens
Source: Harmonizome dataset MotifMap Predicted Transcription Factor Targets
Set type: transcription factor
Association: target gene-transcription factor associations predicted using known transcription factor binding site motifs
Measurement: association by computational motif search

Genes (31):
- MGA (MAX dimerization protein MGA)
- ZNF462 (zinc finger protein 462)
- CPLANE1 (ciliogenesis and planar polarity effector complex subunit 1)
- BAG2 (BAG cochaperone 2)
- PTPA (protein phosphatase 2 phosphatase activator)
- KLF15 (KLF transcription factor 15)
- COG3 (component of oligomeric golgi complex 3)
- FOXI1 (forkhead box I1)
- KRT33A (keratin 33A)
- HTR2B (5-hydroxytryptamine receptor 2B)
- PLCB4 (phospholipase C beta 4)
- TTN (titin)
- NFATC3 (nuclear factor of activated T cells 3)
- SMYD1 (SET and MYND domain containing 1)
- PARP14 (poly(ADP-ribose) polymerase family member 14)
- FANCC (FA complementation group C)
- SLC22A2 (solute carrier family 22 member 2)
- NDUFV2 (NADH:ubiquinone oxidoreductase core subunit V2)
- INTS9 (integrator complex subunit 9)
- GRM3 (glutamate metabotropic receptor 3)
- DLX1 (distal-less homeobox 1)
- TPM4 (tropomyosin 4)
- IGFBP5 (insulin like growth factor binding protein 5)
- GRID2 (glutamate ionotropic receptor delta type subunit 2)
- ZBP1 (Z-DNA binding protein 1)
- C1orf146 (chromosome 1 open reading frame 146)
- TRAF3 (TNF receptor associated factor 3)
- CNTRL (centriolin)
- SPO11 (SPO11 initiator of meiotic double strand breaks)
- TMEM95 (transmembrane protein 95)
- HSPA4L (heat shock protein family A (Hsp70) member 4 like)

Set: HSF2
heat shock transcription factor 2. The protein encoded by this gene belongs to the HSF family of transcription factors that bind specifically to the heat-shock promoter element and activate transcription. Heat shock transcription factors activate heat-shock response genes under conditions of heat or other stresses. Alternatively spliced transcript variants encoding different isoforms have been found for this gene. [provided by RefSeq, Jul 2011] (NCBI Entrez Gene Database, 3298)
